GO term: ATAC complex
Species: Sus scrofa
Database: Gene Ontology annotations
Description: A chromatin remodeling complex that regulates transcription via acetylation primarily of nucleosomal histones H3 and possibly H4. Shares the histone acetylation (HAT) module of GCN5/PCAF-ADA2-ADA3-SGF29 (or orthologs) with the related SAGA complex (GO:0000124). Contains HAT subunits GCN5 or PCAF in a mutually exclusive manner. In addition to the HAT module contains DR1/NC2B, KAT14, MBIP, WDR5, YEATS2 and ZZZ3 or orthologs. Also regulates the activity of non-histone targets and orchestrates mitotic progression by regulating Cyclin A degradation through acetylation.
Identifier: GO:0140672
Synonyms: Ada two A containing complex; Ada Two-A containing complex; Ada-Two-A-containing complex; ADA2A-containing complex; G-ATAC complex; KAT2A-containing ATAC complex
Parent terms: is a SAGA-type complex
Aspect: cellular component
Evidence codes: IBA biological aspect of ancestor; IEA electronic annotation

Genes annotated directly (3):
- KAT2A (lysine acetyltransferase 2A): part of, IBA; IEA
- YEATS2 (YEATS domain containing 2): part of, IBA; IEA
- KAT2B (lysine acetyltransferase 2B): part of, IBA; IEA

Genes annotated directly: part of, IEA (9):
DR1, KAT14, MBIP, POLE3, POLE4, SGF29, TADA2A, TADA3, ZZZ3
